Organism: Rattus norvegicus
Source: Gene Ontology annotations
Aspect: molecular function
Evidence codes: IEA electronic annotation; ISO sequence orthology

Genes annotated directly (3):
- Msmp (microseminoprotein, prostate associated): enables, IEA; ISO
- Ccl2 (C-C motif chemokine ligand 2): enables, IEA; ISO
- Ccl7 (C-C motif chemokine ligand 7): enables, IEA; ISO

Genes annotated directly: enables, ISO (4):
Ccr2, Defb34, Ccl12, Defb15

GO term: CCR2 chemokine receptor binding
Binding to a CCR2 chemokine receptor.
Identifier: GO:0031727
Synonyms: monocyte chemoattractant protein 1 receptor binding
Parent terms: is a CCR chemokine receptor binding
